Organism: Homo sapiens
Source: DisGeNET, all sources
Class: Neoplastic Process

Score 0.3 or more (1):
MSLN

Score below 0.1, mostly text-mined (129):
- CTNNB1 (catenin beta 1)
- ESR1 (estrogen receptor 1)
- TP53 (tumor protein p53)
- PTEN (phosphatase and tensin homolog)
- ERBB2 (erb-b2 receptor tyrosine kinase 2)
- KRAS (KRas proto-oncogene, GTPase)
- ALDH1A1 (aldehyde dehydrogenase 1 family member A1)
- BRAF (B-Raf proto-oncogene, serine/threonine kinase)
- CDKN2A (cyclin dependent kinase inhibitor 2A)
- PGR (progesterone receptor)
- IFI27 (interferon alpha inducible protein 27)
- MMP2 (matrix metallopeptidase 2)
- MSH3 (mutS homolog 3)
- PIK3CA (phosphatidylinositol-4,5-bisphosphate 3-kinase catalytic subunit alpha)
- PSMD9 (proteasome 26S subunit, non-ATPase 9)
- ZEB1 (zinc finger E-box binding homeobox 1)
- ARID1A (AT-rich interaction domain 1A)
- NAPSA (napsin A aspartic peptidase)
- NDC80 (NDC80 kinetochore complex component)
- ZNRD2 (zinc ribbon domain containing 2)
- OLFM4 (olfactomedin 4)
- DCTN6 (dynactin subunit 6)
- TMED7 (transmembrane p24 trafficking protein 7)
- TICAM2 (TIR domain containing adaptor molecule 2)
- TMED7-TICAM2 (TMED7-TICAM2 readthrough)
- H3P23 (H3 histone pseudogene 23)
- AHR (aryl hydrocarbon receptor)
- ALCAM (activated leukocyte cell adhesion molecule)
- AMH (anti-Mullerian hormone)
- BAX (BCL2 associated X, apoptosis regulator)
- CCND1 (cyclin D1)
- RUNX1 (RUNX family transcription factor 1)
- CDH2 (cadherin 2)
- CDK2 (cyclin dependent kinase 2)
- CLDN4 (claudin 4)
- CLDN3 (claudin 3)
- DUSP1 (dual specificity phosphatase 1)
- EEC1 (ectrodactyly, ectodermal dysplasia and cleft lip/palate syndrome 1)
- EGFR (epidermal growth factor receptor)
- ELK3 (ETS transcription factor ELK3)
- ENG (endoglin)
- EPHB1 (EPH receptor B1)
- EPHB4 (EPH receptor B4)
- ETV5 (ETS variant transcription factor 5)
- FGF9 (fibroblast growth factor 9)
- FOXC2 (forkhead box C2)
- GRP (gastrin releasing peptide)
- MSH6 (mutS homolog 6)
- HNF4A (hepatocyte nuclear factor 4 alpha)
- HP (haptoglobin)
- CCN1 (cellular communication network factor 1)
- IL10 (interleukin 10)
- IRS1 (insulin receptor substrate 1)
- LHCGR (luteinizing hormone/choriogonadotropin receptor)
- MCL1 (MCL1 apoptosis regulator, BCL2 family member)
- MDM4 (MDM4 regulator of p53)
- MKI67 (marker of proliferation Ki-67)
- MLH1 (mutL homolog 1)
- AFDN (afadin, adherens junction formation factor)
- MRC1 (mannose receptor C-type 1)
- ABCC1 (ATP binding cassette subfamily C member 1 (ABCC1 blood group))
- MSI1 (musashi RNA binding protein 1)
- NEDD9 (neural precursor cell expressed, developmentally down-regulated 9)
- NOTCH2 (notch receptor 2)
- PAX2 (paired box 2)
- PIK3CB (phosphatidylinositol-4,5-bisphosphate 3-kinase catalytic subunit beta)
- PIK3CD (phosphatidylinositol-4,5-bisphosphate 3-kinase catalytic subunit delta)
- PIK3CG (phosphatidylinositol-4,5-bisphosphate 3-kinase catalytic subunit gamma)
- POLE (DNA polymerase epsilon, catalytic subunit)
- PKN1 (protein kinase N1)
- PTPN7 (protein tyrosine phosphatase non-receptor type 7)
- PXN (paxillin)
- RELB (RELB proto-oncogene, NF-kB subunit)
- S100A4 (S100 calcium binding protein A4)
- S100A6 (S100 calcium binding protein A6)
- S100A9 (S100 calcium binding protein A9)
- CCL22 (C-C motif chemokine ligand 22)
- MAP2K4 (mitogen-activated protein kinase kinase 4)
- SHBG (sex hormone binding globulin)
- SLC1A5 (solute carrier family 1 member 5)
- SLC2A1 (solute carrier family 2 member 1)
- SLC6A2 (solute carrier family 6 member 2)
- SMARCA4 (SWI/SNF related BAF chromatin remodeling complex subunit ATPase 4)
- SMARCB1 (SWI/SNF related BAF chromatin remodeling complex subunit B1)
- SPARC (secreted protein acidic and cysteine rich)
- STAT3 (signal transducer and activator of transcription 3)
- TGFB1 (transforming growth factor beta 1)
- TIMP2 (TIMP metallopeptidase inhibitor 2)
- NKX2-1 (NK2 homeobox 1)
- HSP90B1 (heat shock protein 90 beta family member 1)
- TWIST1 (twist family bHLH transcription factor 1)
- TAM (Myeloproliferative syndrome, transient (transient abnormal)
- ENC1 (ectodermal-neural cortex 1)
- MTA1 (metastasis associated 1)
- ADIPOQ (adiponectin, C1Q and collagen domain containing)
- HOMER2 (homer scaffold protein 2)
- BCAR1 (BCAR1 scaffold protein, Cas family member)
- CDK2AP2 (cyclin dependent kinase 2 associated protein 2)
- EMG1 (EMG1 N1-specific pseudouridine methyltransferase)
- SUB1 (SUB1 regulator of transcription)
- RPP14 (ribonuclease P/MRP subunit p14)
- RASSF1 (Ras association domain family member 1)
- SPEN (spen family transcriptional repressor)
- CIC (capicua transcriptional repressor)
- SIRT4 (sirtuin 4)
- LPAR3 (lysophosphatidic acid receptor 3)
- LAMTOR2 (late endosomal/lysosomal adaptor, MAPK and MTOR activator 2)
- ADIPOR1 (adiponectin receptor 1)
- SF3B6 (splicing factor 3b subunit 6)
- ACSL5 (acyl-CoA synthetase long chain family member 5)
- MTA3 (metastasis associated 1 family member 3)
- ELAPOR1 (endosome-lysosome associated apoptosis and autophagy regulator 1)
- CIP2A (cellular inhibitor of PP2A)
- DENND1A (DENN domain containing 1A)
- SOX17 (SRY-box transcription factor 17)
- CDCP1 (CUB domain containing protein 1)
- ADIPOR2 (adiponectin receptor 2)
- PROK1 (prokineticin 1)
- MUC16 (mucin 16, cell surface associated)
- IL4I1 (interleukin 4 induced 1)
- MIR181C (microRNA 181c)
- MIR205 (microRNA 205)
- MIR206 (microRNA 206)
- MIR29B1 (microRNA 29b-1)
- MIR29B2 (microRNA 29b-2)
- MIR369 (microRNA 369)
- CD24 (CD24 molecule)
- H3P8 (H3 histone pseudogene 8)
- H3P10 (H3 histone pseudogene 10)

Disease: Adenocarcinoma, Endometrioid
UMLS: C1569637
